# diacylglycerol-dependent, calcium-independent serine/threonine kinase activity

Organism: Canis lupus familiaris
Source: Gene Ontology annotations
Aspect: molecular function
Evidence codes: IEA electronic annotation; ISS sequence or structural similarity

Catalysis of the reaction: ATP + a protein = ADP + a phosphoprotein. This reaction is activated by diacylglycerol but not by calcium.

Genes annotated directly (3):
- PRKCD (protein kinase C delta): enables, IEA; ISS
- PRKCE (protein kinase C epsilon): enables, IEA
- PRKCI (protein kinase C iota): enables, IEA

Identifier: GO:0004699
Synonyms: calcium-independent PKC activity; novel protein kinase C activity
Parent terms: is a diacylglycerol-dependent serine/threonine kinase activity
